GO term: negative regulation of DNA-templated transcription, elongation
Species: Caenorhabditis elegans
Database: Gene Ontology annotations
Description: Any process that stops, prevents, or reduces the frequency, rate or extent of transcription elongation, the extension of an RNA molecule after transcription initiation and promoter clearance by the addition of ribonucleotides catalyzed by a DNA-dependent RNA polymerase.
Identifier: GO:0032785
Synonyms: negative regulation of DNA-dependent transcription, elongation; negative regulation of transcription elongation, DNA-dependent
Parent terms: is a regulation of DNA-templated transcription elongation; is a negative regulation of DNA-templated transcription
Regulates: negatively regulates DNA-templated transcription elongation
Child terms with annotated genes: negative regulation of transcription elongation by RNA polymerase II (1)
Aspect: biological process
Evidence codes: IBA biological aspect of ancestor

Genes annotated directly (2):
- T26A8.4 (C3H1-type domain-containing protein): involved in, IBA
- zfp-3 (C3H1-type domain-containing protein): involved in, IBA

Further genes annotated to more specific terms (1):
- gei-13 (Gex-3-interacting protein 13)
